# endometrial disease

Organism: Drosophila melanogaster
Source: Alliance of Genome Resources disease annotations
Evidence codes: IEA electronic annotation

A uterine disease that is located in the endometrium.

Associated genes (35):
- arm (armadillo): marker via orthology, IEA based on CTNNB1 (Hsa)
- p53 (p53): implicated via orthology, IEA based on TP73 (Hsa)
- rl (rolled): implicated via orthology, IEA based on MAPK3 (Hsa)
- Cbp53E (Calbindin 53E): marker via orthology, IEA based on CALB2 (Hsa)
- gskt (gasket): implicated via orthology, IEA based on GSK3B (Hsa)
- Timp (Tissue inhibitor of metalloproteases): marker via orthology, IEA based on TIMP3 (Hsa)
- Ser (Serrate): marker via orthology, IEA based on JAG1 (Hsa)
- Cdk4 (Cyclin-dependent kinase 4): marker via orthology, IEA based on CDK4 (Hsa)
- Pi3K92E (Phosphatidylinositol 3-kinase 92E): marker via orthology, IEA based on PIK3CB (Hsa)
- dap (dacapo): marker via orthology, IEA based on CDKN1B (Hsa)
- btl (breathless): implicated via orthology, IEA based on FGFR2 (Hsa)
- spel1 (spellchecker1): marker via orthology, IEA based on MSH2 (Hsa)
- htl (heartless): implicated via orthology, IEA based on FGFR2 (Hsa)
- wit (wishful thinking): marker via orthology, IEA based on AMHR2 (Hsa)
- CG9095 (uncharacterized protein): marker via orthology, IEA based on CD46 (Hsa)
- Np (Notopleural): marker via orthology, IEA based on ST14 (Hsa)
- sgg (shaggy): implicated via orthology, IEA based on GSK3B (Hsa)
- CG31704 (uncharacterized protein): marker via orthology, IEA based on SPINK1 (Hsa)
- St3 (Sulfotransferase 3): implicated via orthology, IEA based on SULT1A1 (Hsa)
- CycD (Cyclin D): marker via orthology, IEA based on CCND1 (Hsa)
- St1 (Sulfotransferase 1): implicated via orthology, IEA based on SULT1A1 (Hsa)
- Cdk2 (Cyclin-dependent kinase 2): marker via orthology, IEA based on CDK2 (Hsa)
- Ogg1 (8-oxoguanine DNA glycosylase): implicated via orthology, IEA based on OGG1 (Hsa)
- Rbf2 (Retinoblastoma-family protein 2): marker via orthology, IEA based on RB1 (Hsa)
- Phb1 (Prohibitin 1): marker via orthology, IEA based on PHB1 (Hsa)
- Egfr (Epidermal growth factor receptor): marker via orthology, IEA based on ERBB3 (Hsa), ERBB4 (Hsa); IEA based on ERBB2 (Hsa) | implicated via orthology, IEA based on ERBB2 (Hsa)
- Ras85D (Ras oncogene at 85D): implicated via orthology, IEA based on KRAS (Hsa)
- Pvr (PDGF- and VEGF-receptor related): marker via orthology, IEA based on KDR (Hsa); IEA based on FLT1 (Hsa), KDR (Hsa); IEA based on FLT1 (Hsa)
- CG4467 (uncharacterized protein): marker via orthology, IEA based on LNPEP (Hsa)
- Pten (Phosphatase and tensin homolog): marker via orthology, IEA based on PTEN (Hsa) | implicated via orthology, IEA based on PTEN (Hsa)
- Skp2 (S-phase kinase-associated protein 2): marker via orthology, IEA based on SKP2 (Hsa)
- Sb (Stubble): marker via orthology, IEA based on ST14 (Hsa)
- alpha-Cat (alpha Catenin): marker via orthology, IEA based on CTNNA1 (Hsa)
- HDAC1 (Histone deacetylase 1): marker via orthology, IEA based on HDAC1 (Hsa), HDAC2 (Hsa)
- Xpd (Xeroderma pigmentosum D): implicated via orthology, IEA based on ERCC2 (Hsa)

Further genes annotated to more specific terms (105):
- Actbeta (Activin-beta)
- Cyp4ad1 (Cytochrome P450 4ad1)
- Eno (Enolase)
- Idgf3 (Imaginal disc growth factor 3)
- CG5849 (uncharacterized protein)
- Decay (Death executioner caspase related to Apopain/Yama)
- CG33177 (uncharacterized protein)
- Tsp96F (Tetraspanin 96F)
- MCPH1 (Microcephalin)
- shf (shifted)
- Daxx (Daxx-like protein)
- Bsg (Basigin)
- Akt (Akt kinase)
- eg (eagle)
- Idgf2 (Imaginal disc growth factor 2)
- mei-41 (meiotic 41)
- osa (osa)
- Idgf4 (Imaginal disc growth factor 4)
- stg (string)
- CAH7 (Carbonic anhydrase 7)
- Smr (Smrter)
- RnrS (Ribonucleoside diphosphate reductase small subunit)
- TSG101 (Tumor susceptibility gene 101)
- CG31343 (uncharacterized protein)
- Ccm3 (Cerebral cavernous malformation 3)
- Axn (Axin)
- CG8197 (uncharacterized protein)
- Smox (Smad on X)
- CG41520 (uncharacterized protein)
- Mlh1 (Mlh1)
- Dad (Daughters against dpp)
- bnl (branchless)
- Idgf6 (Imaginal disc growth factor 6)
- Sf3b1 (Splicing factor 3b subunit 1)
- Fak (Focal adhesion kinase)
- Cht9 (Chitinase 9)
- spo (spook)
- ATP7 (ATP7)
- inaC (inactivation no afterpotential C)
- CG33178 (uncharacterized protein)
- Det (Deterin)
- Pkc53E (Protein C kinase 53E)
- Raf (Raf oncogene)
- syd (sunday driver)
- CG32536 (uncharacterized protein)
- Tsp66E (Tetraspanin 66E)
- vtd (verthandi)
- twe (twine)
- lok (loki)
- Pgm1 (Phosphoglucose mutase 1)
- CAH9 (Carbonic anhydrase 9)
- C901 (C901)
- Cht10 (Chitinase 10)
- Apc (APC-like)
- SPARC (Secreted protein, acidic, cysteine-rich)
- Ugt302K1 (UDP-glycosyltransferase family 302 member K1)
- mre11 (meiotic recombination 11)
- RunxB (Runt related B)
- Cyp312a1 (Cytochrome P450 312a1)
- Hasp (Hig-anchoring scaffold protein)
- N (Notch)
- HtrA2 (HTRA2-related serine protease)
- Lkb1 (Lkb1 kinase)
- 14-3-3zeta (14-3-3zeta)
- foxo (forkhead box, sub-group O)
- tai (taiman)
- run (runt)
- tefu (telomere fusion)
- Dcp-1 (Death caspase-1)
- drk (downstream of receptor kinase)
- lz (lozenge)
- Octbeta1R (Octopamine beta1 receptor)
- PolE1 (DNA polymerase epsilon subunit 1)
- aurA (aurora A)
- Drice (Death related ICE-like caspase)
- dpa (disc proliferation abnormal)
- Mgstl (Microsomal glutathione S-transferase-like)
- CG4849 (uncharacterized protein)
- Jra (Jun-related antigen)
- Ugt49B2 (UDP-glycosyltransferase family 49 member B2)
- HDAC3 (Histone deacetylase 3)
- CycB (Cyclin B)
- Octbeta3R (Octopamine beta3 receptor)
- Wnt2 (Wnt oncogene analog 2)
- fw (furrowed)
- Ugt35C1 (UDP-glycosyltransferase family 35 member C1)
- Idgf5 (Imaginal disc growth factor 5)
- hop (hopscotch)
- Wnt5 (Wnt oncogene analog 5)
- PolD1 (DNA polymerase delta subunit 1)
- Rrp1 (Recombination repair protein 1)
- dpp (decapentaplegic)
- Med (Medea)
- CycE (Cyclin E)
- Msh6 (Msh6)
- Pi3K21B (Pi3K21B)
- spok (spookier)
- Cht7 (Chitinase 7)
- Idgf1 (Imaginal disc growth factor 1)
- Tes (Testin)
- scro (scarecrow)
- RunxA (Runt related A)
- Apc2 (Adenomatous polyposis coli 2)
- Octbeta2R (Octopamine beta2 receptor)
- Nos (Nitric oxide synthase)

Identifier: DOID:1005
Synonyms: endometrial diseases
Parent terms: is a uterine disease
Child terms with annotated genes: endometrial hyperplasia (9); endometritis (3); Endometrial Neoplasms (123)
